UW228
Homo sapiens, Enrichr library DepMap CRISPR GeneDependency CellLines 2023

Set type: genes whose CRISPR knockout reduces the fitness of a cancer cell line
Resource: https://depmap.org/

Genes (255):
GPATCH1, PTMS, COG4, UFM1, TNPO1, ADAM11, EIF5B, SVBP, MRE11, DHX35, GSDMA, GOLGA6D, SMURF2, TRMT6, DDA1, GPS2, EXOC4, SMCHD1, PTTG1, MARCHF5, ZZZ3, PI4KB, ADAT2, NSMCE2, NFE2L1,
TEN1, SPAG9, GTF3C6, ADAT3, CACNA1G, HNRNPA1, CCDC88B, RBM12, WAPL, ZFP36L1, NCKAP1, C18ORF21, ALG8, MYBL2, TSPYL5, VEZT, SZT2, UFL1, CWC25, MPDU1, OR2L5, PDCL, NSMCE1, CEPT1, AGAP9,
MRPS27, DDX1, PDCL3, RAB7A, CNEP1R1, LENG1, PARS2, TNNT2, UFC1, SPTLC2, MCTS1, SAR1A, LEO1, C9orf78, DROSHA, WDR73, NR2C2AP, GLRX3, PTPRF, NUP35, MRPL42, ATMIN, H3-4, FERMT2, RIPK3,
CTDNEP1, UQCR11, LMNB1, ODR4, MIB1, MRPS15, NRAS, ITGAV, MON2, RGPD4, EEFSEC, MRPL12, EXTL3, RPP25L, STX4, FRG2C, TRMT10C, RRP36, KLF16, POLR1G, AK2, GJA3, KCTD10, COP1, SFTA2,
MRPL11, KIFC1, CCDC43, DUSP10, PNKP, VCL, LRRC37B, TRAPPC2L, CFDP1, UBE2G2, INTS14, GOLT1B, ALG10B, UBB, YEATS2, DUXA, BLTP2, SSBP3, EIF5AL1, UNC50, TSEN34, LMNA, ARPC2, VPS52, COIL,
MRPS35, CAMLG, XYLT2, KRAS, ZC3H13, DET1, INHBE, KMT2B, DRAP1, RCC1L, RBSN, ITGB5, TPRKB, DERL2, NACA2, EGLN1, MRPS25, MBTPS2, PRAMEF18, QRSL1, SLC25A5, LEMD2, RASA4, TAX1BP3, SLF1,
MANF, MCMBP, TXNRD1, C3orf38, UTP14A, FAAP24, FKBP1A, EXT1, C1D, CHTF8, NAA35, ATP5MC2, VPS16, INTS13, CYFIP1, PSTK, ORC3, HNRNPA1L2, CXCL2, AASDHPPT, MYO1H, KRT18, USP17L10, SNRNP48, GET1,
C19orf25, ANKRD11, DCTN1, STN1, RNF168, ANAPC13, KRTAP5-3, LAGE3, MAFG, PNISR, TBL1XR1, ARHGAP11A, INTS15, OGFR, FAAP20, CDIN1, GPI, MRPL24, ELMO2, ARF1, BTAF1, TDP2, MIX23, ATXN10, METTL1,
WAC, RTRAF, CTAGE9, ZNF236, CIRSR, MED7, DNLZ, RFC1, CTC1, CDC25B, BET1, AIFM1, EXOC8, SPTSSA, TMSB10, FRS2, HSF1, TRMT61A, RAB1A, SETD5, KDM8, TADA2A, VPS53, TRAPPC13, VPS45,
UBA5, PRDM10, AUP1, FAF2, RNF40, PRKAR1A, TAF1D, SEPSECS, EAF1, GLRX5, NDE1, STXBP3, RNF14, TEFM, E2F3, GOLGA8N, VPS54, SMIM3, LGALS9, MRPL51, BRAT1, KRT4, HSPA14, DHX30, HAPLN2,
PIK3R4, UBE2T, CENPP, ESCO2, GOLGA6L6
